Organism: Homo sapiens
Source: Enrichr library Rummagene signatures
Set type: gene sets mined from supplementary tables of open-access papers
Resource: https://rummagene.com/

Labelled up (35):
- OXCT1 (3-oxoacid CoA-transferase 1)
- PKM (pyruvate kinase M1/2)
- GOT2 (glutamic-oxaloacetic transaminase 2)
- PPP3CA (protein phosphatase 3 catalytic subunit alpha)
- FASN (fatty acid synthase)
- CFL2 (cofilin 2)
- PFKM (phosphofructokinase, muscle)
- PGK1 (phosphoglycerate kinase 1)
- ADAM10 (ADAM metallopeptidase domain 10)
- APP (amyloid beta precursor protein)
- RXRG (retinoid X receptor gamma)
- SMAD4 (SMAD family member 4)
- CAMK2D (calcium/calmodulin dependent protein kinase II delta)
- ADSL (adenylosuccinate lyase)
- SREBF1 (sterol regulatory element binding transcription factor 1)
- CA3 (carbonic anhydrase 3)
- ADSS1 (adenylosuccinate synthase 1)
- RDX (radixin)
- PSMA6 (proteasome 20S subunit alpha 6)
- KEAP1 (kelch like ECH associated protein 1)
- CACNA2D1 (calcium voltage-gated channel auxiliary subunit alpha2delta 1)
- DLD (dihydrolipoamide dehydrogenase)
- PPP1R3C (protein phosphatase 1 regulatory subunit 3C)
- CAV1 (caveolin 1)
- RAMP1 (receptor activity modifying protein 1)
- PDE4A (phosphodiesterase 4A)
- CKM (creatine kinase, M-type)
- MYL11 (myosin light chain 11)
- CD47 (CD47 molecule)
- PGAM2 (phosphoglycerate mutase 2)
- ATF4 (activating transcription factor 4)
- AMPD1 (adenosine monophosphate deaminase 1)
- RPS20 (ribosomal protein S20)
- EGF (epidermal growth factor)
- GPI (glucose-6-phosphate isomerase)

Set: PMC3102668-pone.0019774.s021.xls-LT8 Vs LT7-up Regulation-Pig Gene Symbol
Study: PMC3102668
